# Klippel-Feil anomaly-myopathy-facial dysmorphism syndrome

Organism: Homo sapiens
Source: GenCC gene-disease validity submissions

Genes (1):
- MYO18B (myosin XVIIIB): moderate (autosomal recessive, Ambry Genetics); definitive (autosomal recessive, ClinGen) PMID:12547197 PMID:18761673; strong (autosomal recessive, Labcorp Genetics (formerly Invitae)) PMID:18761673 PMID:25748484; supportive (autosomal recessive, Orphanet) PMID:25748484; 2 more

Identifier: MONDO:0014689
